decreased circulating zinc level
Mus musculus, Mouse Genome Informatics, Mammalian Phenotype annotations of single-gene genotypes

less than the normal concentration of zinc in the blood

Identifier: MP:0031172
Synonyms: reduced circulating zinc level
Parent terms: is a decreased zinc level; is a abnormal circulating zinc level

Genes whose perturbation gives this phenotype (1):
- Slc30a7 (solute carrier family 30 (zinc transporter), member 7): Slc30a7<Gt(XC827)Byg>/Slc30a7<Gt(XC827)Byg> PMID:17954933
